microRNA set: negative regulation of oxidative stress-induced cell death (GO:1903202)
Species: Mus musculus
Database: miEAA, GO Annotations indirect mature

microRNAs (7):
mmu-miR-129-5p mmu-miR-1a-3p mmu-miR-301b-3p mmu-miR-3093-5p mmu-miR-421-5p mmu-miR-669c-5p mmu-miR-669n
